5'-3' DNA helicase activity
Bos taurus, Gene Ontology annotations

Unwinding a DNA helix in the 5' to 3' direction, driven by ATP hydrolysis.

Identifier: GO:0043139
Synonyms: 5' to 3' DNA helicase activity; ATP-dependent 5' to 3' DNA helicase activity; ATP-dependent 5'-3' DNA helicase activity
Parent terms: is a DNA helicase activity
Aspect: molecular function
Evidence codes: IBA biological aspect of ancestor; IEA electronic annotation; ISS sequence or structural similarity

Genes annotated directly (3):
- DNA2 (DNA replication helicase/nuclease 2): enables, IEA; ISS
- ERCC2 (ERCC excision repair 2, TFIIH core complex helicase subunit): enables, IEA; ISS
- HELB (DNA helicase B): enables, IBA; IEA

Genes annotated directly: enables, IEA (8):
BRIP1, DDX11, IGHMBP2, PIF1, SETX, TWNK, UPF1, ZGRF1
